Immune cell, Dorsal root ganglion
Mus musculus, CellMarker 2.0

Cell Ontology: CL:0000738
Papers: Single-cell transcriptomic analysis of somatosensory neurons uncovers temporal development of neuropathic pain. Cell research 2021 (PMID 33692491)
Tissue: Dorsal root ganglion
Condition: normal

Marker genes (1):
- Cd74 (CD74 antigen (invariant polypeptide of major histocompatibility complex, class II antigen-associated)): experiment (PMID 33692491)
